# INTS13

Organism: Homo sapiens
Source: miEAA, TransmiR Transcription factors precursor

microRNAs (40):
- hsa-mir-6895
- hsa-mir-4422
- hsa-mir-101-1
- hsa-mir-5004
- hsa-mir-148b
- hsa-mir-3143
- hsa-mir-6866
- hsa-mir-1262
- hsa-mir-580
- hsa-mir-3146
- hsa-mir-6812
- hsa-mir-12136
- hsa-mir-6831
- hsa-mir-548am
- hsa-mir-3618
- hsa-mir-6796
- hsa-mir-6759
- hsa-mir-92b
- hsa-mir-614
- hsa-mir-5087
- hsa-mir-324
- hsa-mir-555
- hsa-let-7g
- hsa-mir-544b
- hsa-mir-3939
- hsa-mir-6844
- hsa-mir-6737
- hsa-mir-1343
- hsa-mir-553
- hsa-mir-548aw
- hsa-mir-6894
- hsa-mir-6077
- hsa-mir-6515
- hsa-mir-4442
- hsa-mir-636
- hsa-mir-3671
- hsa-mir-550a-2
- hsa-mir-9898
- hsa-mir-4485
- hsa-mir-1306
